Organism: Rattus norvegicus
Source: miEAA, miRWalk GO mature

microRNAs (1):
- rno-miR-328a-3p

microRNA set: GO0007628 adult walking behavior
